Disease: lung adenocarcinoma
Species: Danio rerio
Database: Alliance of Genome Resources disease annotations
Description: A lung non-small cell carcinoma that derives from epithelial cells of glandular origin.
Identifier: DOID:3910
Synonyms: adenocarcinoma of lung; bronchogenic lung adenocarcinoma; LUAD; nonsmall cell adenocarcinoma; non-small cell lung adenocarcinoma; PADC
Parent terms: is a adenocarcinoma; is a lung non-small cell carcinoma
Child terms with annotated genes: bronchiolo-alveolar adenocarcinoma (10)
Evidence codes: IEA electronic annotation

Associated genes (195):
- abce1: marker via orthology, IEA based on ABCE1 (Hsa)
- adam28: implicated via orthology, IEA based on ADAM28 (Hsa) | marker via orthology, IEA based on ADAM28 (Hsa)
- akr1a1a: marker via orthology, IEA based on AKR1A1 (Hsa)
- akr1a1b: marker via orthology, IEA based on AKR1A1 (Hsa)
- alx4a: implicated via orthology, IEA based on ALX4 (Hsa)
- alx4b: implicated via orthology, IEA based on ALX4 (Hsa)
- ampd1: marker via orthology, IEA based on AMPD1 (Hsa)
- anapc2: marker via orthology, IEA based on ANAPC2 (Hsa)
- atrx: marker via orthology, IEA based on ATRX (Hsa)
- axin2: implicated via orthology, IEA based on AXIN2 (Hsa)
- bhlhe41: marker via orthology, IEA based on BHLHE41 (Hsa)
- btk: marker via orthology, IEA based on BTK (Hsa)
- cadm1a: marker via orthology, IEA based on Cadm1 (Rno)
- cadm1b: marker via orthology, IEA based on Cadm1 (Rno)
- calr: implicated via orthology, IEA based on CALR (Hsa)
- calr3a: implicated via orthology, IEA based on CALR (Hsa)
- cbx5: marker via orthology, IEA based on CBX5 (Hsa)
- cbx7a: marker via orthology, IEA based on CBX7 (Hsa)
- cbx7b: marker via orthology, IEA based on CBX7 (Hsa)
- ccnd1: implicated via orthology, IEA based on CCND1 (Hsa) | marker via orthology, IEA based on CCND1 (Hsa)
- ccnd2a: implicated via orthology, IEA based on CCND2 (Hsa)
- ccnd2b: implicated via orthology, IEA based on CCND2 (Hsa)
- cd44a: marker via orthology, IEA based on CD44 (Hsa)
- cd44b: marker via orthology, IEA based on CD44 (Hsa)
- cdc73: marker via orthology, IEA based on CDC73 (Hsa)
- cdh1: implicated via orthology, IEA based on Cdh1 (Rno)
- cdh28: implicated via orthology, IEA based on Cdh1 (Rno)
- cdh31: implicated via orthology, IEA based on Cdh1 (Rno)
- cdk4: marker via orthology, IEA based on CDK4 (Hsa)
- cdk6: marker via orthology, IEA based on CDK6 (Hsa)
- chd4a: implicated via orthology, IEA based on CHD4 (Hsa)
- chd4b: implicated via orthology, IEA based on CHD4 (Hsa)
- chrna3: marker via orthology, IEA based on CHRNA3 (Hsa) | implicated via orthology, IEA based on CHRNA3 (Hsa)
- chrna5 (cholinergic receptor, nicotinic, alpha 5): marker via orthology, IEA based on CHRNA5 (Hsa) | implicated via orthology, IEA based on CHRNA5 (Hsa)
- chrnb4: marker via orthology, IEA based on CHRNB4 (Hsa)
- chrnb5a: marker via orthology, IEA based on CHRNB4 (Hsa)
- clptm1l: implicated via orthology, IEA based on CLPTM1L (Hsa) | marker via orthology, IEA based on CLPTM1L (Hsa)
- col10a1a: marker via orthology, IEA based on COL10A1 (Hsa)
- col10a1b: marker via orthology, IEA based on COL10A1 (Hsa)
- col6a4a: implicated via orthology, IEA based on COL6A5 (Hsa)
- csf1ra: marker via orthology, IEA based on CSF1R (Hsa)
- csf1rb: marker via orthology, IEA based on CSF1R (Hsa)
- cxcr4a: marker via orthology, IEA based on CXCR4 (Hsa)
- cxcr4b: marker via orthology, IEA based on CXCR4 (Hsa)
- cyp24a1 (cytochrome P450 family 24 subfamily A member 1): marker via orthology, IEA based on CYP24A1 (Hsa) | implicated via orthology, IEA based on CYP24A1 (Hsa)
- dnmt3ba: implicated via orthology, IEA based on DNMT3B (Hsa)
- dnmt3bb.1: implicated via orthology, IEA based on DNMT3B (Hsa)
- dnmt3bb.2: implicated via orthology, IEA based on DNMT3B (Hsa)
- dnmt3bb.3: implicated via orthology, IEA based on DNMT3B (Hsa)
- dpt: marker via orthology, IEA based on DPT (Hsa)
- dre-mir-21-1: marker via orthology, IEA based on MIR21 (Hsa)
- dre-mir-21-2 (microRNA 21-2): marker via orthology, IEA based on MIR21 (Hsa)
- e2f1: marker via orthology, IEA based on E2F1 (Hsa)
- e2f3: marker via orthology, IEA based on E2F3 (Hsa)
- eef2a.1: marker via orthology, IEA based on EEF2 (Hsa)
- eef2a.2: marker via orthology, IEA based on EEF2 (Hsa)
- eef2b: marker via orthology, IEA based on EEF2 (Hsa)
- eef2k: marker via orthology, IEA based on EEF2K (Hsa)
- eef2l2: marker via orthology, IEA based on EEF2 (Hsa)
- egf: implicated via orthology, IEA based on EGF (Hsa)
- egfra (epidermal growth factor receptor a (erythroblastic leukemia viral (v-erb-b) oncogene homolog, avian)): implicated via orthology, IEA based on EGFR (Hsa)
- egfrb: implicated via orthology, IEA based on EGFR (Hsa)
- ehf: marker via orthology, IEA based on EHF (Hsa)
- ehmt2: marker via orthology, IEA based on EHMT2 (Hsa)
- emsy: marker via orthology, IEA based on EMSY (Hsa)
- emx2: marker via orthology, IEA based on EMX2 (Hsa)
- erbb2: implicated via orthology, IEA based on ERBB2 (Hsa)
- erbb3a: implicated via orthology, IEA based on ERBB3 (Hsa)
- erbb3b: implicated via orthology, IEA based on ERBB3 (Hsa)
- erbb4a: implicated via orthology, IEA based on ERBB4 (Hsa)
- erbb4b: implicated via orthology, IEA based on ERBB4 (Hsa)
- ercc6 (ERCC excision repair 6, chromatin remodeling factor): marker via orthology, IEA based on ERCC6 (Hsa)
- ergic3: marker via orthology, IEA based on ERGIC3 (Hsa)
- esco2: implicated via orthology, IEA based on ESCO2 (Hsa)
- ezh2: marker via orthology, IEA based on EZH2 (Hsa)
- fas: marker via orthology, IEA based on FAS (Hsa)
- fes (FES proto-oncogene, tyrosine kinase): implicated via orthology, IEA based on FES (Hsa)
- fgf9: marker via orthology, IEA based on FGF9 (Hsa)
- fgfr4: implicated via orthology, IEA based on FGFR4 (Hsa)
- foxa1: marker via orthology, IEA based on FOXA1 (Hsa)
- foxp1b: marker via orthology, IEA based on Foxp1 (Rno)
- fubp1: marker via orthology, IEA based on FUBP1 (Hsa)
- fut8a: marker via orthology, IEA based on FUT8 (Hsa)
- fut8b: marker via orthology, IEA based on FUT8 (Hsa)
- gjb8: implicated via orthology, IEA based on Gjb2 (Rno)
- gpx3 (glutathione peroxidase 3): marker via orthology, IEA based on GPX3 (Hsa)
- gsdmea: marker via orthology, IEA based on GSDME (Hsa)
- gsdmeb: marker via orthology, IEA based on GSDME (Hsa)
- hoxb7a: marker via orthology, IEA based on HOXB7 (Hsa)
- hsp90b1: marker via orthology, IEA based on HSP90B1 (Hsa)
- htra1a: implicated via orthology, IEA based on HTRA1 (Hsa)
- htra1b (HtrA serine peptidase 1b): implicated via orthology, IEA based on HTRA1 (Hsa)
- idh1: marker via orthology, IEA based on IDH1 (Hsa)
- idh2: marker via orthology, IEA based on IDH2 (Hsa)
- igf2r: implicated via orthology, IEA based on Igf2r (Rno)
- ikzf1: marker via orthology, IEA based on IKZF1 (Hsa)
- iqsec1a: implicated via orthology, IEA based on IQSEC1 (Hsa)
- iqsec1b (IQ motif and Sec7 domain ArfGEF 1b): implicated via orthology, IEA based on IQSEC1 (Hsa)
- itgam.1: marker via orthology, IEA based on ITGAD (Hsa)
- itgam.2: marker via orthology, IEA based on ITGAD (Hsa)
- jak2a: implicated via orthology, IEA based on JAK2 (Hsa)
- jak2b: implicated via orthology, IEA based on JAK2 (Hsa)
- jmjd6: marker via orthology, IEA based on JMJD6 (Hsa)
- jun: marker via orthology, IEA based on JUN (Hsa)
- kmt2ca: marker via orthology, IEA based on KMT2C (Hsa) | implicated via orthology, IEA based on KMT2C (Hsa)
- kmt2cb: implicated via orthology, IEA based on KMT2C (Hsa) | marker via orthology, IEA based on KMT2C (Hsa)
- kras: implicated via orthology, IEA based on KRAS (Hsa)
- lect2.1: implicated via orthology, IEA based on LECT2 (Hsa)
- lect2.2: implicated via orthology, IEA based on LECT2 (Hsa)
- lrp1ba (low density lipoprotein receptor-related protein 1Ba): implicated via orthology, IEA based on LRP1B (Hsa)
- lrp1bb: implicated via orthology, IEA based on LRP1B (Hsa)
- map2k1: marker via orthology, IEA based on MAP2K1 (Hsa)
- map2k7: implicated via orthology, IEA based on MAP2K7 (Hsa)
- map4k4: marker via orthology, IEA based on MAP4K4 (Hsa) | implicated via orthology, IEA based on MAP4K4 (Hsa)
- mcl1a: implicated via orthology, IEA based on MCL1 (Hsa) | marker via orthology, IEA based on MCL1 (Hsa)
- mcl1b: marker via orthology, IEA based on MCL1 (Hsa) | implicated via orthology, IEA based on MCL1 (Hsa)
- mhc1uba: marker via orthology, IEA based on AZGP1 (Hsa)
- mhc1uma: marker via orthology, IEA based on AZGP1 (Hsa)
- mhc1zba (major histocompatibility complex class I ZBA): marker via orthology, IEA based on AZGP1 (Hsa)
- mhc1zca: marker via orthology, IEA based on AZGP1 (Hsa)
- mhc1zda: marker via orthology, IEA based on AZGP1 (Hsa)
- mhc1zea: marker via orthology, IEA based on AZGP1 (Hsa)
- mhc1zfa: marker via orthology, IEA based on AZGP1 (Hsa)
- mhc1zja: marker via orthology, IEA based on AZGP1 (Hsa)
- mier3a: implicated via orthology, IEA based on MIER3 (Hsa)
- mier3b: implicated via orthology, IEA based on MIER3 (Hsa)
- mir193b: marker via orthology, IEA based on MIR193B (Hsa)
- mki67: marker via orthology, IEA based on MKI67 (Hsa)
- msh2: implicated via orthology, IEA based on MSH2 (Hsa)
- myca: implicated via orthology, IEA based on MYC (Hsa)
- mycb (MYC proto-oncogene, bHLH transcription factor b): implicated via orthology, IEA based on MYC (Hsa)
- nell2a: marker via orthology, IEA based on NELL2 (Hsa)
- nell2b: marker via orthology, IEA based on NELL2 (Hsa)
- nuf2: marker via orthology, IEA based on NUF2 (Hsa)
- pik3r1: marker via orthology, IEA based on PIK3R1 (Hsa)
- plcg1: marker via orthology, IEA based on PLCG1 (Hsa)
- plod2: marker via orthology, IEA based on PLOD2 (Hsa)
- pou6f1: marker via orthology, IEA based on POU6F1 (Hsa)
- prdm1a: implicated via orthology, IEA based on PRDM1 (Hsa)
- prdm1b: implicated via orthology, IEA based on PRDM1 (Hsa)
- prdm1c: implicated via orthology, IEA based on PRDM1 (Hsa)
- prnpa: marker via orthology, IEA based on PRNP (Hsa)
- ptch1 (patched 1): implicated via orthology, IEA based on PTCH1 (Hsa)
- ptpn13: implicated via orthology, IEA based on PTPN13 (Hsa) | marker via orthology, IEA based on PTPN13 (Hsa)
- ptprb: marker via orthology, IEA based on PTPRB (Hsa)
- ptprbl: marker via orthology, IEA based on PTPRB (Hsa)
- ptprja: implicated via orthology, IEA based on PTPRJ (Hsa)
- ptprjb.1: implicated via orthology, IEA based on PTPRJ (Hsa)
- ptprjb.2: implicated via orthology, IEA based on PTPRJ (Hsa)
- raraa: implicated via orthology, IEA based on RARB (Hsa)
- rarab: implicated via orthology, IEA based on RARB (Hsa)
- rbm10: marker via orthology, IEA based on RBM10 (Hsa)
- runx1: marker via orthology, IEA based on RUNX1 (Hsa)
- serpina1: marker via orthology, IEA based on SERPINA3 (Hsa)
- serpina1l: marker via orthology, IEA based on SERPINA3 (Hsa)
- serpina7: marker via orthology, IEA based on SERPINA3 (Hsa)
- setd2: implicated via orthology, IEA based on SETD2 (Hsa)
- si:ch211-186e20.7: marker via orthology, IEA based on SERPINA3 (Hsa)
- si:ch73-383l1.1: implicated via orthology, IEA based on ERBB4 (Hsa)
- si:dkey-30c15.12: implicated via orthology, IEA based on Cdh1 (Rno)
- slc1a5: marker via orthology, IEA based on SLC1A5 (Hsa)
- slc3a2a: marker via orthology, IEA based on SLC3A2 (Hsa)
- slc3a2b: marker via orthology, IEA based on SLC3A2 (Hsa)
- slc67a1: marker via orthology, IEA based on SLC67A1 (Hsa)
- slc7a5: marker via orthology, IEA based on SLC7A5 (Hsa)
- snrpb: marker via orthology, IEA based on SNRPB (Hsa)
- snrpe: marker via orthology, IEA based on SNRPE (Hsa)
- sox4a: marker via orthology, IEA based on SOX4 (Hsa)
- sox4b: marker via orthology, IEA based on SOX4 (Hsa)
- spop: marker via orthology, IEA based on SPOP (Hsa) | implicated via orthology, IEA based on SPOP (Hsa)
- src: marker via orthology, IEA based on SRC (Hsa)
- srsf1a (serine and arginine rich splicing factor 1a): marker via orthology, IEA based on SRSF1 (Hsa)
- srsf1b: marker via orthology, IEA based on SRSF1 (Hsa)
- srsf2a: marker via orthology, IEA based on SRSF2 (Hsa)
- srsf2b: marker via orthology, IEA based on SRSF2 (Hsa)
- sult1st4: implicated via orthology, IEA based on SULT1A1 (Hsa)
- syt13: marker via orthology, IEA based on SYT13 (Hsa)
- tert: implicated via orthology, IEA based on TERT (Hsa)
- tns1a: marker via orthology, IEA based on TNS1 (Hsa)
- tns1b: marker via orthology, IEA based on TNS1 (Hsa)
- top2a: marker via orthology, IEA based on TOP2A (Hsa)
- traf4a: marker via orthology, IEA based on TRAF4 (Hsa)
- traf4b: marker via orthology, IEA based on TRAF4 (Hsa)
- ubr5: implicated via orthology, IEA based on UBR5 (Hsa)
- wrap53: marker via orthology, IEA based on WRAP53 (Hsa)
- xpc: marker via orthology, IEA based on XPC (Hsa)
- xpo1a: marker via orthology, IEA based on XPO1 (Hsa)
- xpo1b: marker via orthology, IEA based on XPO1 (Hsa)
- xrcc1: implicated via orthology, IEA based on XRCC1 (Hsa)
- zfhx3a: implicated via orthology, IEA based on ZFHX3 (Hsa)
- zfhx3b: implicated via orthology, IEA based on ZFHX3 (Hsa)
- zgc:113828: marker via orthology, IEA based on SERPINA3 (Hsa)
- zgc:158423 (zgc:158423): marker via orthology, IEA based on SLC3A2 (Hsa)
- zgc:174259: marker via orthology, IEA based on SERPINA3 (Hsa)
- zgc:174260: marker via orthology, IEA based on SERPINA3 (Hsa)

Further genes annotated to more specific terms (5):
dnmt1 egr1 gstp1.1 gstp1.2 tp53
